Organism: Homo sapiens
Source: Harmonizome dataset GeneRIF Biological Term Annotations
Set type: biological term
Association: gene-biological term associations from literature-supported statements describing functions of genes
Measurement: association by literature curation

Genes (1170):
PTP4A3 OTUD5 KDM6B LGALS8 TREM2 HSPD1 CC2D1A EBI3 KLRK1 VCAM1 TOP2B BIRC3 PTPN6 FCN2 BRCA2 ACOD1 MAGEC1 PGLYRP3 PTMA NPPA PML CXCL11 CXCL17 CD163 DNMT3B
APCS HSF1 SCAMP3 MAPKBP1 CD3D HLA-DRB1 BTK NCK1 FLT3 A2M NEDD8 TLR1 PRF1 CNR1 IL27 TMED1 BLK MIR1-1 CAP1 TNFRSF13B PRKAA1 TFAM MYD88 MSH6 EGFR
WNT5A COPS8 P2RX7 BRMS1 CD69 VIP F8 CLEC7A ICAM1 RASGRF2 RHOH CP CLDN11 RARA IL3 COL17A1 SEMA3A TLR8 CTSD CSF2RA KCNA5 IL2 EEF2K SPIB FGF7
PVR TRIM59 CTLA4 LCP2 GJA1 GSTM1 PGLYRP2 GZMA HGF SP1 ALOX12 CRP SLPI TBK1 BPI IDS EPPIN EXOC2 MIR199A1 TNFSF10 CEACAM3 LBP SOCS3 CD276 S100A7
UQCC3 CD48 ICOSLG AFP CCR5 CXCL14 PYCARD IFNA1 SUMO1 FASLG UGT1A1 GALC CD80 TLR9 CAMP ADAR RAET1L CD72 GPR83 SIGLEC9 MIR29A ITGB3 ABCG2 TREML2 BECN1
ZAP70 PLXNB1 KRT16 MIR9-1 TSLP KIR2DL2 GAB3 ITGA2B NFKB1 CDKN2A CFLAR CCR8 CD44 CASP12 DDX3X VWF MDFIC FOXO3 CGAS PTPN12 PRKD1 TNR CASP3 CSK RETN
EPB41L2 GH1 CD1B IL20 CCL18 KLRC1 IRGM CCL5 S1PR5 CFL1 TNFRSF6B SPP1 RXRA FLOT2 ACTN3 SOCS1 CXCR4 ULBP2 TNFRSF11B ESR1 RNASE3 DBNL FZD5 DEFB126 CD1C
IRF4 PILRA FCER1A KLF10 GZMM ACE FFAR2 FUT3 CXCL9 LCN2 TSPAN32 CD200 CHUK MAPK8 HAVCR2 B2M VIPR1 PROM1 CCDC110 CEBPB FCER2 HLA-DQA1 NOD2 RAB5A HSPA4
DICER1 NRG1 HLA-C IL12A TP53BP1 CCR6 FAM167A RHD IFN1@ CLEC4G IFITM3 CD38 TFF2 CTSS CFH ADAM10 DEFB4A LYZ CHGB FCGR2B CSPG4 EPS8 KLF2 PTPRC ARF6
BCL6 FCGR2C CRTAM IRAK1 CA9 ORMDL3 DCD LGALS3 NLRP10 ENPP2 MPZL2 DOK1 CYP27B1 PAK1 IDO1 STING1 USF1 TSC2 ERAP2 CXCL6 TP63 IGF1R COTL1 API5 ZBTB7B
HPSE TXN CIITA USP2 SLAMF1 TNKS2 PDCD1LG2 TRAF6 RTN4R MCM3 CCL4 CTSG CCL2 ATM CBX5 CREB1 DEFB103B VEGFD JAK3 TNFRSF9 KIR3DS1 GAPDH CRYAB FPR2 KNG1
IL17F HLCS PANX1 IGHE NLRP3 CHRM3 CR2 CD86 TTR CCR2 IFIT2 IL21 FCGR1A HSP90B1 BCL2L14 ACAP1 TIRAP FLG DEFA1 HLA-F MT3 CXCR1 SLC6A4 PIK3CG NDFIP1
CASP4 ERAP1 CD5L LILRA2 NLRP1 AGER IL31 SLC25A6 GAL CCR1 MIR210 MIRLET7B STUB1 SYK ITK MIR346 DEF6 NUP98 MSMB CYBB TLR5 TNFSF14 PRSS16 SLAMF7 LAMP1
EIF2AK2 ICAM2 SOCS5 MAP3K7 DDX3Y TP53 PIGR TRIM56 HLA-G COL3A1 DPYSL3 LGALS1 SLC6A2 SHBG IL5 H3-4 ITCH IGHA1 SERPINB9 STAT4 BST2 FCGR1BP MALT1 PRL CLEC4C
CLDN7 AAMP DMBT1 BPIFA1 SPACA3 PTGER2 DNMT1 CXCL16 TLR2 CASP1 BMI1 TSC22D3 CX3CR1 DUSP5 STAT1 IL7 SELPLG CCL3 LCP1 OSM CYP3A5 MAP3K5 RAPGEF3 CCRL2 AHR
IL15RA PTGR1 MAP3K8 IGSF8 MICB DLAT MOG GATA3 PGM3 JUN S100A12 SAA1 CHGA MPL MIR181A1 RELA FKBP5 PTEN MIR125A SFTPC PTPN22 CISH CEACAM1 KLK3 SIRT1
HSPA14 IL23A FCRL6 ARNT AKAP9 FOLH1 SLC16A4 DNAJC2 SH2B3 RAC2 CGB3 CLEC4M SCGB1A1 IL19 TFPI PTX3 FCN1 IL4R IFIH1 C1QBP ITGA4 FCAR LILRB1 NCAM1 CENPM
RNASE1 DAB2 RARB CADM1 IL13 RBP3 IL18 IGF2BP2 IL22 TNFRSF14 PROCR DUSP4 NFAT5 BRAF CTSW HNRNPD S100A9 BCL2 CTSC IL4I1 BCL11B SLAMF6 TNFSF8 HPGD BDNF
TLR3 RIPK1 ARG2 GBP1 PRAME TAP1 CD226 SATB1 NLRC4 PIK3CD FERMT3 IRF7 CTPS1 GSDMA FCGR3A LRRK2 MASP2 NFATC2 MST1R AQP4 MPO PAEP CFHR1 CD1D TRG
BIRC5 CTNNB1 IL10RB ALOX5 IFITM1 PLP2 IL17A ESRRB UCP2 PSMD4 BBC3 IL2RA CSF2 EPCAM CORT BMP7 CD55 TAAR1 TNFRSF8 LTBR NPY IRF1 CX3CL1 IL4 IL7R
TNFSF9 NRROS KCNA3 TIAL1 VTCN1 BRCA1 PPARA BCL2L11 IL18BP IL10RA HNRNPA1 CALCA IL13RA1 TYROBP BSG HSPA6 BAK1 H2BC26 JUNB S1PR1 ANK3 TRAF4 BPIFA2 CD3E CD3G
NANOG KLRB1 GATA2 LAIR1 CD47 IL1B ZBP1 LY96 TREM1 CD27 CST3 RYR1 CCL17 IL32 B3GAT1 RNASE7 NCR1 MIR29C BAHD1 IFNL2 MSH2 MOK KLK7 CLEC4E MAVS
NPM1 TSHB RGS13 USP4 CD22 NFE2L2 SELL IGF1 SEMA3C TMTC3 DLL4 ZP4 CLU PTK2B SYN1 GPR65 KEAP1 KLRD1 CD46 IRF5 ETS1 PPARG SPRY1 TPI1 CXCR3
RNASE2 NGF NPR1 TGFBR2 PRDX4 CD209 TNFRSF10A TERT CYTL1 PPARD GZMB HTR1A VEGFC IL9 MUC1 ITGB7 GNRHR2 TYMP IKBKG SLC11A1 LMNA APP MST1 TYK2 CLDN4
PSMB8 XDH CDH1 CD83 IRF3 IL11 MIR203A CHIA CLEC9A CCL19 LILRA5 GHRL NR3C1 IL12B CXCL10 ENTPD1 ERVW-1 PSD NOS2 TLR10 BAG6 SH2D1A ADORA2A C5 MIA
TRAF3 CR1 OGG1 BCL10 TLR6 RNASEL PRTN3 MMP9 IL22RA1 LAG3 FLOT1 AGR2 TRIM25 RB1 NR1H2 IL1A MIR146A BDKRB2 XIAP OLR1 TTC7A PLG CD70 STAT5B MIRLET7I
VTN MMP7 SAMHD1 CCL1 MCM3AP MIB1 CXCR5 CD1E CD247 NEAT1 FMNL1 NCR3 RAG2 HPN TIA1 IL13RA2 INHBA POU2F1 TNFSF11 TNC FGD2 CEACAM8 TNFAIP3 TRPV1 CTSE
IGHG1 AADAT SFPQ RARG DPP4 TNFAIP8 IL37 FCGR3B NOTCH3 FCRL4 PMAIP1 GNAQ REG1A KCNIP2 HMOX1 RAB27A SLC44A4 ADM INPP5D TGFB1 DLL1 CXCL8 CHIT1 OAS1 AKAP13
RUBCN TGFB2 CDC42 CD59 TACR1 HP TOP1 FCER1G PLA2G4A MIR181A2 SELENOS CMTM3 IFNA2 RPLP0 CTSK HSPA1A FLT3LG AIM2 PIGA SMPD3 ZC3H12A TRIM21 TNFRSF1B AICDA YARS1
PECAM1 MS4A1 HMMR USP15 HLA-DQB1 RALB DDC ACTR1B DLG1 ADAMTS13 USF2 TNFSF13B IL6 PSCA SLC5A11 CCL20 SERPINA1 MTOR HLA-E POMC CCN1 SIRPA TRIM44 RMRP CCL7
MIR409 BAX TNFRSF10B TAP2 CCND1 ORM1 RAET1E CLDN2 ITGAL TNFRSF21 ITGA3 TAPBP APOH L1CAM KLK5 RAE1 CD40LG CFB ADIPOQ IL1RN VNN1 MAPK1 TSGA10 PRKCE LRBA
TSPAN7 HMGN1 GPS2 DEFB1 TNF ERN1 CNR2 IFNGR1 SAFB2 OSCAR IL17C TARDBP MYLIP CBLB E2F1 ADGRE5 ANXA1 GRM3 TICAM1 MIR98 STAT5A LNPEP ATF5 ADORA3 TIMP1
PIANP WARS1 DSG1 FCGR2A PLEK2 NEWENTRY SLC16A1 IER3 P2RX1 LTA HLA-B BTN3A2 DAPK1 ADRB2 CD200R1 NFKBIA NLRP12 SFTPD TRIM5 MUC16 THBS1 CTAG1B SEMA4D MMP2 CD300LF
IFIT1 CCL13 LILRB2 SPAG9 TBX21 C3 CACNA1C IFI27 CLDN1 LEPQTL1 NOTCH2 WFDC2 TGM3 CALR ANPEP IL36B ERBB2 PRDX3 C4BPA NLRP2 PNOC MED28 FAF1 PLD2 TRD
CD81 S100A8 ITGA5 P2RX4 BTNL2 ACRBP CHRNA7 FOXP3 TLR7 STAT6 CHI3L1 CASP8 FGFR1 HLA-DPB1 IFNL3 FCMR TOM1 TRGV9 TGFBR1 CD99 CCR9 ST2 ACKR2 MIR155 LRRC3B
ANXA2 TNFRSF11A DDX39B SAFB ADNP GSTT1 KAT2B CRNN ACTN1 SAG EIF4E2 TNFRSF1A GZMK CCL27 FCGRT FAS GPR55 ICAM5 UTRN IKZF1 MIRLET7A1 FN1 MSR1 SELE CDR2
JAK1 RLN1 OPRM1 C5AR1 SERPINB1 LTF IL36R ULBP3 TNFSF13 ABL1 RIPK2 ELOC TLR4 IL18R1 FPR3 KCNIP3 VEGFA ANKRD17 NLRC5 THBD RUNX3 MAGEA3 IFIT5 NLRP6 ADRB1
CXCR2 ICOS GSN APOBEC3F RAF1 HYAL2 CRH APOE HRG CXCR6 NPC2 PMCH MIR2909 SYVN1 JAG1 CD28 CFP MBD2 SARM1 CD33 ORAI1 RAP1A PROK2 UCN2 STAT3
F3 MICA CSF3 SLURP1 NOTCH1 SECTM1 CD4 TNKS NLRX1 MPIG6B XBP1 CLEC2D MIR130A EGF SMURF1 PF4 MET KIR3DL1 CNOT7 MERTK CFTR DHX58 MRC1 GP2 HES1
VLDLR RARRES2 HCST GNLY FYN CREM NRP2 LMO2 ZP3 IDO2 AKT1 SOCS2 GATA6 LGALS9 TSHR KIR2DS1 IL12RB1 HIF1A ILF3 MBL2 DOCK8 SCART1 ECI2 MME IFNL1
LPIN2 CD37 CBL DAXX ISG15 CXCL13 CARD8 IL33R CTSB SF3A1 IKBKB TAF5 CCL22 LAMP3 CEACAM5 ITLN1 TRPA1 RIGI RAD50 ZC3HAV1 ACKR4 BCL3 ZFP36 HAVCR1 MIR21
LRP1 CHRFAM7A PLCG2 MYCN IFNG SHH TREX1 PDE7A LEP AXL LAT2 MFGE8 ITPKC IL33 TCF4 IFI16 JAM2 MAML1 RORC GPI NRP1 PCGF2 WT1 WWOX MIF
SPN ID1 PLAU KIR3DL2 EZR SPANXB1 IL15 IRF2 CD2 APOBEC3A LRRC19 TGM2 ITGB2 IL17B UMOD NAMPT CD40 F2RL1 CARD9 GAD2 MAPKAPK2 NCR2 NFIL3 PDCD1 MLH1
APOBEC3G ADA PI3 BCL2L1 SLC15A1 HMGB1 FGF23 MMP14 MIR199A2 C1QA TRB HAMP BTLA HOXD13 TNFSF4 IKBKE TIMP3 DEFB103A CD274 PTGS2 LGALS3BP KIT CCR7 CNTN2 LCK
HSP90AA1 CCL16 EBF1 RCAN1 SPARC ADAM17 ITGB6 TCHH RAG1 MIR10B SNCA SIGIRR DEFA3 AGRP AIMP1 MSN CD8A IL2RG PCNA LILRB4 GFUS CD244 FAP PADI4 LTBP1
MIR27A VDR CXCL12 MAX MIR214 IL10 TAC1 LY6E MBD4 LEPR CD24 RAC1 FOXP1 MIR132 TNFSF18 SELENOP CREBZF KRAS PLAUR CD5 COMT OTULIN FSTL1 SOD2 HLA-DPA1
IFNB1 NT5E GDF15 S100A4 HLA-A RANBP9 MAPK14 NEU1 DEFA5 CD14 DYSF TRDV2 IL23R NOD1 PRKDC MARVELD2 IRF8 CCNB1 EBAG9 MX1

Gene set: immune
